Organism: Homo sapiens
Source: Harmonizome dataset Pathway Commons Protein-Protein Interactions
Set type: interacting protein
Association: protein-protein associations from low-throughput or high-throughput protein-protein interaction data
Measurement: association by data aggregation

Genes (23):
CALM1 EFNB2 FLNA GPRASP1 GRK2 GRK3 GRK4 GRK5 GRK6 GRK7 HOMER1 HOMER3 PRKCA PRKCB PRKCD PRKCE PRKCG PRKCQ PRKCZ RGS12 SIAH1 TAMALIN UBC

Gene list: GRM5
glutamate receptor, metabotropic 5. This gene encodes a member of the G-protein coupled receptor 3 protein family. The encoded protein is a metabatropic glutamate receptor, whose signaling activates a phosphatidylinositol-calcium second messenger system. This protein may be involved in the regulation of neural network activity and synaptic plasticity. Glutamatergic neurotransmission is involved in most aspects of normal brain function and can be perturbed in many neuropathologic conditions. A pseudogene of this gene has been defined on chromosome 11. Alternative splicing results in multiple transcript variants. [provided by RefSeq, May 2014] (NCBI Entrez Gene Database, 2915)
Link: http://www.ncbi.nlm.nih.gov/gene/2915
